GO term: negative regulation of sister chromatid cohesion
Species: Schizosaccharomyces pombe
Database: Gene Ontology annotations
Description: Any process that stops, prevents, or reduces the frequency, rate or extent of sister chromatid cohesion.
Identifier: GO:0045875
Synonyms: down regulation of sister chromatid cohesion; down-regulation of sister chromatid cohesion; downregulation of sister chromatid cohesion
Parent terms: is a regulation of sister chromatid cohesion; is a negative regulation of cell cycle process; is a negative regulation of chromosome organization
Regulates: negatively regulates sister chromatid cohesion
Aspect: biological process
Evidence codes: EXP inferred from experiment; IGI genetic interaction

Genes annotated directly (6):
- clg1 (cyclin Clg1): involved in, IGI with mis4 PMID:31895039
- pas1 (cyclin Pas1): involved in, IGI with mis4 PMID:31895039
- pef1 (cyclin-dependent protein kinase Pho85/PhoA-like Pef1): involved in, EXP (happens during mitotic G1 phase) PMID:31895039
- pph3 (serine/threonine protein phosphatase): involved in, EXP PMID:28438891
- psl1 (pho85 family cyclin): involved in, IGI with mis4 PMID:31895039
- psy2 (serine/threonine protein phosphatase PP4 regulatory subunit 3 Psy2): involved in, EXP PMID:28438891
